Organism: Homo sapiens
Source: Harmonizome dataset GeneSigDB Published Gene Signatures
Set type: PubMedID
Association: gene-PubMedID associations by PubMedID of publication reporting gene signature
Measurement: association by data aggregation

Genes (106):
A1BG, ABAT, ACACA, ACTN3, ADD1, AHR, AP3M2, APOA5, ARHGEF1, ARHGEF7, AZGP1, BSN, CAMK2B, CCL5, CD44, CDH1, CDH8, CELF2, CELSR3, CHRM3, CHRNA1, CKM, CPA1, CRHR1, CTF1,
CUZD1, CXCL10, DDX52, DLGAP2, DLK1, EGF, EGR2, ENPP5, ESM1, FABP3, FOXA1, GAB2, GABBR1, GABRG2, GAD1, GCGR, GHRH, GJB5, GP2, GPC2, GRIK4, GRIN2D, GRM5, GUCA2A, GUCY1B2,
HSD3B1, HSF2, HSPB7, HTR2A, INSL6, IRS2, ITGA5, KCTD13, LHB, MB, MCF2L, ME1, MRGPRG, MS4A2, NDUFA5, NEK2, NFYC, NNT, NOS2, NQO2, NR4A1, NUP98, OXTR, PCYT1A, PDGFC,
PGLYRP1, PRKAR2A, PRSS30P, PSMC3, PTHLH, PVALB, RASL11B, RIDA, RNASEL, SCN2B, SGTB, SLC12A4, SLC13A1, SLC15A3, SLK, SYT1, SYT8, TCEA2, TCF4, TEAD2, TENM2, TNNC2, TNNI2, TNR, TSN,
TXNIP, TXNRD1, USP11, VCP, WT1, ZDHHC7

Gene list: 18062813-GeneList
Study: PMID:18062813
Link: http://genesigdb.org/genesigdb/signaturedetail.jsp?signatureId=18062813-GeneList
